Kinase: WNK4 (WNK lysine deficient protein kinase 4)
Species: Homo sapiens
Database: KEA3, prePPI library
Content: binding partners predicted by PrePPI

Interacting proteins (162):
AKT1, AKT2, AKT3, ALK, ANO1, AQP6, ARAF, ATM, AURKA, BCL6, BEST1, BRCA1, BSND, CAMK2D, CAMKK1, CCND1, CDK2, CDK4, CDKL2, CFTR, CLCA2, CLCC1, CLCN1, CLCN2, CLCN6,
CLCN7, CLCNKA, CLCNKB, CLDN1, CLDN2, CLDN3, CLDN4, CLIC1, CLIC3, CLNS1A, CSNK2A1, CUL3, DAPK3, DCLK3, EGFR, EPHB2, ERBB2, ERBB3, ESR1, ESR2, FGFR1, FGFR2, FLNA, FXYD1, FXYD3,
GABRA2, GABRG2, GLRA1, GLRA2, GLRA3, GRB2, GRK5, GSK3B, HSP90AA1, HSP90AB1, IKBKE, ILK, IRAK1, JAK3, KALRN, KLHL2, KLHL3, LIMK1, LIMK2, MAP2K1, MAP2K7, MAP3K10, MAP3K12, MAP3K2, MAP3K3,
MAP3K4, MAP3K7, MAP4K1, MAPK8IP1, MAPK8IP3, MARK2, MARK4, MAST4, NEDD4L, NEK11, NEK3, NEK8, NMUR1, NTRK1, NUAK1, OBSCN, OXSR1, P2RY4, P2RY6, PAK1, PAK2, PCYOX1, PDPK1, PHKG2, PKN3,
PLS3, PRKAA1, PRKACB, PRKAR1B, PRKAR2A, PRKAR2B, PRKCA, PRKCB, PRKCD, PRKCI, PRKCQ, PRKD1, PRKD2, PSKH2, RIPK3, ROS1, RPS6KB1, RPS6KB2, SGK1, SIRT1, SLC12A2, SLC12A3, SLC12A4, SLC12A5, SLC12A7,
SLC16A8, SLC26A1, SLC26A8, SLC4A1, SLC4A10, SLC4A2, SLC9A1, SPEG, SQSTM1, SRC, STAT1, STAT3, STK11, STK25, STK39, SUMO2, TEC, TNK2, TRIB3, TRIM28, TSSK1B, TSSK2, TSSK3, TSSK4, TSSK6,
ULK1, ULK2, ULK3, WNK1, WNK2, WNK3, WNK4, YWHAB, YWHAE, YWHAH, YWHAQ, YWHAZ
